# PMC8966267-12967 2022 3330 MOESM5 ESM.xlsx-genelist Down GFR-Gene

Organism: Homo sapiens
Source: Enrichr library Rummagene signatures
Set type: gene sets mined from supplementary tables of open-access papers
Resource: https://rummagene.com/

Labelled down (109):
- IFRD1 (interferon related developmental regulator 1)
- PISD (phosphatidylserine decarboxylase)
- NAMPT (nicotinamide phosphoribosyltransferase)
- RDX (radixin)
- HSP90AB3P (heat shock protein 90 alpha family class B member 3, pseudogene)
- CEMIP2 (cell migration inducing hyaluronidase 2)
- EZR (ezrin)
- EGR3 (early growth response 3)
- UNG (uracil DNA glycosylase)
- SLC2A3 (solute carrier family 2 member 3)
- IL6R (interleukin 6 receptor)
- DNAJB4 (DnaJ heat shock protein family (Hsp40) member B4)
- ATF3 (activating transcription factor 3)
- TGFA (transforming growth factor alpha)
- ST13P4 (ST13, Hsp70 interacting protein pseudogene 4)
- ST13P5 (ST13, Hsp70 interacting protein pseudogene 5)
- UAP1 (UDP-N-acetylglucosamine pyrophosphorylase 1)
- DNTTIP2 (deoxynucleotidyltransferase terminal interacting protein 2)
- FXR2 (FMR1 autosomal homolog 2)
- USP28 (ubiquitin specific peptidase 28)
- TSC22D3 (TSC22 domain family member 3)
- ZSWIM6 (zinc finger SWIM-type containing 6)
- CWC22 (CWC22 spliceosome associated protein)
- PHF13 (PHD finger protein 13)
- TENT5A (terminal nucleotidyltransferase 5A)
- ENY2 (ENY2 transcription and export complex 2 subunit)
- APOLD1 (apolipoprotein L domain containing 1)
- ZFP36 (ZFP36 zinc finger CCCH-type)
- RAB20 (RAB20, member RAS oncogene family)
- MCL1 (MCL1 apoptosis regulator, BCL2 family member)
- BHLHE40 (basic helix-loop-helix family member e40)
- MAP2K3 (mitogen-activated protein kinase kinase 3)
- CD274 (CD274 molecule)
- CLK1 (CDC like kinase 1)
- SLC2A14 (solute carrier family 2 member 14)
- KLF2 (KLF transcription factor 2)
- SIK2 (salt inducible kinase 2)
- RARA (retinoic acid receptor alpha)
- PARP16 (poly(ADP-ribose) polymerase family member 16)
- SRF (serum response factor)
- ZFP36L1 (ZFP36 like 1 zinc finger CCCH-type)
- PKP4 (plakophilin 4)
- SAT1 (spermidine/spermine N1-acetyltransferase 1)
- ARRDC2 (arrestin domain containing 2)
- PTRH2 (peptidyl-tRNA hydrolase 2)
- NR4A1 (nuclear receptor subfamily 4 group A member 1)
- FOXO3 (forkhead box O3)
- BTG2 (BTG anti-proliferation factor 2)
- BCL6 (BCL6 transcription repressor)
- TMF1 (TATA element modulatory factor 1)
- BAG3 (BAG cochaperone 3)
- HSPA8 (heat shock protein family A (Hsp70) member 8)
- PIK3CB (phosphatidylinositol-4,5-bisphosphate 3-kinase catalytic subunit beta)
- HSP90AB1 (heat shock protein 90 alpha family class B member 1)
- RBBP6 (RB binding protein 6, ubiquitin ligase)
- NFKBIZ (NFKB inhibitor zeta)
- JUNB (JunB proto-oncogene, AP-1 transcription factor subunit)
- MEGF9 (multiple EGF like domains 9)
- SYT4 (synaptotagmin 4)
- ZC3H15 (zinc finger CCCH-type containing 15)
- CEBPB (CCAAT enhancer binding protein beta)
- PPP1R15A (protein phosphatase 1 regulatory subunit 15A)
- MAFK (MAF bZIP transcription factor K)
- FEM1C (fem-1 homolog C)
- RGS10 (regulator of G protein signaling 10)
- SLC20A1 (solute carrier family 20 member 1)
- RGS2 (regulator of G protein signaling 2)
- BEX4 (brain expressed X-linked 4)
- SEMA4D (semaphorin 4D)
- ST13 (ST13 Hsp70 interacting protein)
- DNAJA1 (DnaJ heat shock protein family (Hsp40) member A1)
- ATP6V1C1 (ATPase H+ transporting V1 subunit C1)
- PEX5 (peroxisomal biogenesis factor 5)
- TXNIP (thioredoxin interacting protein)
- FXR1 (FMR1 autosomal homolog 1)
- GSPT1 (G1 to S phase transition 1)
- GABARAPL1 (GABA type A receptor associated protein like 1)
- IER2 (immediate early response 2)
- FOSL2 (FOS like 2, AP-1 transcription factor subunit)
- PFKFB3 (6-phosphofructo-2-kinase/fructose-2,6-biphosphatase 3)
- BNIP3L (BCL2 interacting protein 3 like)
- CLEC4E (C-type lectin domain family 4 member E)
- ZNF146 (zinc finger protein 146)
- TCP1 (t-complex 1)
- DDIT3 (DNA damage inducible transcript 3)
- CEBPD (CCAAT enhancer binding protein delta)
- FOS (Fos proto-oncogene, AP-1 transcription factor subunit)
- SOCS3 (suppressor of cytokine signaling 3)
- KLF4 (KLF transcription factor 4)
- USP25 (ubiquitin specific peptidase 25)
- NEDD9 (neural precursor cell expressed, developmentally down-regulated 9)
- RSBN1 (round spermatid basic protein 1)
- ELK1 (ETS transcription factor ELK1)
- HSPA1A (heat shock protein family A (Hsp70) member 1A)
- JMJD6 (jumonji domain containing 6, arginine demethylase and lysine hydroxylase)
- GABARAPL3 (GABA type A receptor associated protein like 3 (pseudogene))
- TSC22D1 (TSC22 domain family member 1)
- PDE4B (phosphodiesterase 4B)
- PPP1R3B (protein phosphatase 1 regulatory subunit 3B)
- CRISPLD2 (cysteine rich secretory protein LCCL domain containing 2)
- AFF1 (ALF transcription elongation factor 1)
- PRPF38B (pre-mRNA processing factor 38B)
- STIP1 (stress induced phosphoprotein 1)
- ADIPOR2 (adiponectin receptor 2)
- MTMR12 (myotubularin related protein 12)
- PRMT5 (protein arginine methyltransferase 5)
- BLTP3B (bridge-like lipid transfer protein family member 3B)
- INPP1 (inositol polyphosphate-1-phosphatase)
- RNF41 (ring finger protein 41)

Study: PMC8966267
